Organism: Homo sapiens
Source: miEAA, TransmiR Transcription factors precursor

microRNAs (3):
hsa-mir-182, hsa-mir-183, hsa-mir-96

microRNA set: CDKN1A
